Organism: Sus scrofa
Source: Gene Ontology annotations
Aspect: cellular component
Evidence codes: IBA biological aspect of ancestor; IEA electronic annotation

Genes annotated directly (3):
- MTREX (Mtr4 exosome RNA helicase): part of, IEA
- RBM7 (RNA binding motif protein 7): part of, IBA
- ZCCHC8 (zinc finger CCHC-type containing 8): part of, IEA

GO term: nuclear exosome targeting complex
A protein-containing complex that functions with the RNA exosome and contributes to the degradation of abberant transcripts.
Identifier: GO:0062141
Synonyms: NEXT complex
Parent terms: is a nuclear protein-containing complex
